Compound: CHEMBL378903
Species: Homo sapiens
Database: DSigDB
Evidence: ChEMBL activity

Targets (2):
- SENP7 (SUMO specific peptidase 7): IC50 6370.0 nM
- SENP6 (SUMO specific peptidase 6): IC50 6980.0 nM
